# N-acetyllactosaminide alpha-2,3-sialyltransferase activity

Organism: Xenopus tropicalis
Source: Gene Ontology annotations
Aspect: molecular function
Evidence codes: IEA electronic annotation

Catalysis of the reaction: a beta-D-galactosyl-(1->4)-N-acetyl-beta-D-glucosaminyl derivative + CMP-N-acetyl-beta-neuraminate = an N-acetyl-alpha-neuraminyl-(2->3)-beta-D-galactosyl-(1->4)-N-acetyl-beta-D-glucosaminyl derivative + CMP + H+.

Genes annotated directly (2):
- st3gal3 (ST3 beta-galactoside alpha-2,3-sialyltransferase 3): enables, IEA
- st3gal4 (ST3 beta-galactoside alpha-2,3-sialyltransferase 4): enables, IEA

Identifier: GO:0008118
Synonyms: N-acetyllactosaminide alpha-2,3-sialyltransferase
Parent terms: is a sialyltransferase activity
